Organism: Homo sapiens
Source: Harmonizome
Gene-disease associations curated from genetic association studies

arthritis, rheumatoid; myocardial ischemia: HLA-DRB1, NOS2, NOS3
  disease cluster belonging to disease group immune (Genetic Association Database)
colorectal neoplasms; intestinal polyposis: MUTYH
  disease cluster belonging to disease group cancer (Genetic Association Database)
hypertension; kallikrein activity, urinary: KLK1
  disease cluster belonging to disease group cardiovascular (Genetic Association Database)
cervical intraepithelial neoplasia; cervical neoplasm; papillomavirus infections; tumor virus infections; uterine cervical neoplasms: HLA-B, TNF, XK
  disease cluster belonging to disease group cancer (Genetic Association Database)
adult brain tumors: CYP2E1
  disease cluster belonging to disease group cancer (Genetic Association Database)
mannose-binding lectin levels, serum: MBL2
  disease cluster belonging to disease group metabolic (Genetic Association Database)
body weight; osteoarthritis, knee: ASPN, GDF5
  disease cluster belonging to disease group unknown (Genetic Association Database)
carcinoma, squamous cell; chromosome deletion; head and neck neoplasms; squamous cell carcinoma: GSTM1, GSTT1
  disease cluster belonging to disease group cancer (Genetic Association Database)
atherosclerosis; carotid artery diseases; diabetes mellitus, type 2;: CYBA, GCLM, MPO, PON1
  disease cluster belonging to disease group cardiovascular (Genetic Association Database)
schizophrenia; tardive dyskinesia: BDNF, DRD3, HTR2A, SLC6A4
  disease cluster belonging to disease group psych (Genetic Association Database)
obesity, morbid; thinness: MC3R, MC4R
  disease cluster belonging to disease group metabolic (Genetic Association Database)
blood pressure; heart rate: ADRA1B, ADRA2A, ADRB1, ADRB2
  disease cluster belonging to disease group cardiovascular (Genetic Association Database)
thrombotic risk factors: F2, F5, MTHFR
  disease cluster belonging to disease group renal (Genetic Association Database)
schizophrenia; bipolar disorder; affective disorder: DRD4, SLC6A4, TPH1
  disease cluster belonging to disease group psych (Genetic Association Database)
atherosclerosis; diabetes mellitus; hypertension: SOD3
  disease cluster belonging to disease group cardiovascular (Genetic Association Database)
neoplasm recurrence, local; neoplasms, prostatic; prostatic neoplasms: KLK2, SULT1A1, TLR4
  disease cluster belonging to disease group cancer (Genetic Association Database)
calcium homeostasis and peripheral bone density: CASR, PTH, VDR
  disease cluster belonging to disease group metabolic (Genetic Association Database)
factor 13 activity: F13A1
  disease cluster belonging to disease group unknown (Genetic Association Database)
apoplexy; diabetes mellitus; hypertension; myocardial infarction; stroke: CPB2
  disease cluster belonging to disease group unknown (Genetic Association Database)
cyp3a5 levels: CYP3A5
  disease cluster belonging to disease group metabolic (Genetic Association Database)
hyperhomocysteinemia; intracranial thrombosis: MTHFR
  disease cluster belonging to disease group metabolic (Genetic Association Database)
myocardial infarction ; metabolic syndrome: APOB, APOE, CETP, LPA, LPL
  disease cluster belonging to disease group cardiovascular (Genetic Association Database)
cytochrome-c oxidase deficiency; leigh disease: SURF1
  disease cluster belonging to disease group unknown (Genetic Association Database)
ache, low back; intervertebral disk displacement; spinal osteophytosis: TGFB1, VDR
  disease cluster belonging to disease group other (Genetic Association Database)
arrhythmogenic right ventricular dysplasia;: PKP2
  An intrinsic cardiomyopathy that is characterized by hypokinetic areas involving the free wall of the right ventricle, with fibrofatty replacement of the right ventricular myocardium, with associated arrhythmias originating in the right ventricle. (Human Disease Ontology, DOID_0050431)
colorectal cancer; drug hypersensitivity; liver cancer; bladder cancer: UGT1A8, UGT1A9, UGT2B7
  disease cluster belonging to disease group cancer (Genetic Association Database)
malaria; malaria, cerebral: NOS3
  disease cluster belonging to disease group infection (Genetic Association Database)
arthritis, juvenile rheumatoid; familial mediterranean fever;: MEFV
  disease cluster belonging to disease group immune (Genetic Association Database)
adrenal gland neoplasms; adrenal neoplasm; pheochromocytoma: TMEM127
  disease cluster belonging to disease group cancer (Genetic Association Database)
lung cancer; gefitinib response: EGFR
  disease cluster belonging to disease group cancer (Genetic Association Database)

Collection: GAD Gene-Disease Associations
